positive regulation of B cell activation
Homo sapiens, Harmonizome dataset GO Biological Process Annotations 2025

Any process that activates or increases the frequency, rate or extent of B cell activation. (Gene Ontology, GO_0050871)

Link: http://amigo.geneontology.org/amigo/term/GO:0050871
Set type: biological process
Association: gene-biological process associations from curated gene annotations
Measurement: association by literature curation

Genes (54):
- BCL2 (BCL2 apoptosis regulator)
- BTK (Bruton tyrosine kinase)
- CD27 (CD27 molecule)
- CD320 (CD320 molecule)
- CD38 (CD38 molecule)
- CD74 (CD74 molecule)
- CD81 (CD81 molecule)
- CHRNB2 (cholinergic receptor nicotinic beta 2 subunit)
- CLCF1 (cardiotrophin like cytokine factor 1)
- EPHB2 (EPH receptor B2)
- FCRL3 (Fc receptor like 3)
- GPR183 (G protein-coupled receptor 183)
- HMCES (5-hydroxymethylcytosine binding, ES cell specific)
- IL2 (interleukin 2)
- IL21 (interleukin 21)
- IL4 (interleukin 4)
- IL6 (interleukin 6)
- IL7 (interleukin 7)
- INPP5D (inositol polyphosphate-5-phosphatase D)
- IRS2 (insulin receptor substrate 2)
- KMT5B (lysine methyltransferase 5B)
- KMT5C (lysine methyltransferase 5C)
- LRIF1 (ligand dependent nuclear receptor interacting factor 1)
- MAD2L2 (mitotic arrest deficient 2 like 2)
- MEF2C (myocyte enhancer factor 2C)
- MMP14 (matrix metallopeptidase 14)
- NCKAP1L (NCK associated protein 1 like)
- NFATC2 (nuclear factor of activated T cells 2)
- NOD2 (nucleotide binding oligomerization domain containing 2)
- PAXIP1 (PAX interacting protein 1)
- PGAP1 (post-GPI attachment to proteins inositol deacylase 1)
- PPP2R3C (protein phosphatase 2 regulatory subunit B''gamma)
- PTPRC (protein tyrosine phosphatase receptor type C)
- S100A9 (S100 calcium binding protein A9)
- SASH3 (SAM and SH3 domain containing 3)
- SH3KBP1 (SH3 domain containing kinase binding protein 1)
- SHLD1 (shieldin complex subunit 1)
- SHLD2 (shieldin complex subunit 2)
- SHLD3 (shieldin complex subunit 3)
- SPI1 (Spi-1 proto-oncogene)
- SYK (spleen associated tyrosine kinase)
- TCF7L1 (transcription factor 7 like 1)
- TFRC (transferrin receptor)
- TIRAP (TIR domain containing adaptor protein)
- TLR9 (toll like receptor 9)
- TNFRSF13C (TNF receptor superfamily member 13C)
- TNFRSF4 (TNF receptor superfamily member 4)
- TNFSF13 (TNF superfamily member 13)
- TNFSF13B (TNF superfamily member 13b)
- TNFSF4 (TNF superfamily member 4)
- TNIP2 (TNFAIP3 interacting protein 2)
- TP53BP1 (tumor protein p53 binding protein 1)
- VAV3 (vav guanine nucleotide exchange factor 3)
- XBP1 (X-box binding protein 1)
